potassium:chloride symporter activity
Aspergillus nidulans FGSC A4, Gene Ontology annotations

Enables the transfer of a solute or solutes from one side of a membrane to the other according to the reaction: K+(out) + Cl-(out) = K+(in) + Cl-(in).

Identifier: GO:0015379
Parent terms: is a potassium ion transmembrane transporter activity; is a chloride:monoatomic cation symporter activity
Aspect: molecular function
Evidence codes: IBA biological aspect of ancestor; IEA electronic annotation

Genes annotated directly (1):
- ANIA_04478 (putative cation chloride cotransporter): enables, IBA; IEA
